MTOR signalling
Homo sapiens, Harmonizome dataset Reactome Pathways 2024

Link: https://reactome.org/PathwayBrowser/#/R-HSA-165159
Set type: pathway
Association: protein-pathway associations from curated pathways
Measurement: association by literature curation

Genes (41):
- AKT1 (AKT serine/threonine kinase 1)
- AKT1S1 (AKT1 substrate 1)
- AKT2 (AKT serine/threonine kinase 2)
- CAB39 (calcium binding protein 39)
- CAB39L (calcium binding protein 39 like)
- EEF2K (eukaryotic elongation factor 2 kinase)
- EIF4B (eukaryotic translation initiation factor 4B)
- EIF4E (eukaryotic translation initiation factor 4E)
- EIF4EBP1 (eukaryotic translation initiation factor 4E binding protein 1)
- EIF4G1 (eukaryotic translation initiation factor 4 gamma 1)
- FKBP1A (FKBP prolyl isomerase 1A)
- LAMTOR1 (late endosomal/lysosomal adaptor, MAPK and MTOR activator 1)
- LAMTOR2 (late endosomal/lysosomal adaptor, MAPK and MTOR activator 2)
- LAMTOR3 (late endosomal/lysosomal adaptor, MAPK and MTOR activator 3)
- LAMTOR4 (late endosomal/lysosomal adaptor, MAPK and MTOR activator 4)
- LAMTOR5 (late endosomal/lysosomal adaptor, MAPK and MTOR activator 5)
- MLST8 (MTOR associated protein MLST8)
- MTOR (mechanistic target of rapamycin kinase)
- PPM1A (protein phosphatase, Mg2+/Mn2+ dependent 1A)
- PRKAA1 (protein kinase AMP-activated catalytic subunit alpha 1)
- PRKAA2 (protein kinase AMP-activated catalytic subunit alpha 2)
- PRKAB1 (protein kinase AMP-activated non-catalytic subunit beta 1)
- PRKAB2 (protein kinase AMP-activated non-catalytic subunit beta 2)
- PRKAG1 (protein kinase AMP-activated non-catalytic subunit gamma 1)
- PRKAG2 (protein kinase AMP-activated non-catalytic subunit gamma 2)
- PRKAG3 (protein kinase AMP-activated non-catalytic subunit gamma 3)
- RHEB (Ras homolog, mTORC1 binding)
- RPS6 (ribosomal protein S6)
- RPS6KB1 (ribosomal protein S6 kinase B1)
- RPTOR (regulatory associated protein of MTOR complex 1)
- RRAGA (Ras related GTP binding A)
- RRAGB (Ras related GTP binding B)
- RRAGC (Ras related GTP binding C)
- RRAGD (Ras related GTP binding D)
- SLC38A9 (solute carrier family 38 member 9)
- STK11 (serine/threonine kinase 11)
- STRADA (STE20 related adaptor alpha)
- STRADB (STE20 related adaptor beta)
- TSC1 (TSC complex subunit 1)
- TSC2 (TSC complex subunit 2)
- YWHAB (tyrosine 3-monooxygenase/tryptophan 5-monooxygenase activation protein beta)
